Gene set: pseudohypoaldosteronism
Organism: Homo sapiens
Source: Enrichr library OMIM Expanded
Set type: genes associated with a disease
Resource: http://www.omim.org/downloads

Genes (84):
- ADCY1 (adenylate cyclase 1)
- ADCY2 (adenylate cyclase 2)
- ADCY5 (adenylate cyclase 5)
- ADORA2A (adenosine A2a receptor)
- ADRB2 (adrenoceptor beta 2)
- AHR (aryl hydrocarbon receptor)
- AIP (AHR interacting HSP90 co-chaperone)
- AKAP13 (A-kinase anchoring protein 13)
- APC (APC regulator of Wnt signaling pathway)
- ARHGEF4 (Rho guanine nucleotide exchange factor 4)
- ARNT (aryl hydrocarbon receptor nuclear translocator)
- AXIN2 (axin 2)
- BUB1 (BUB1 mitotic checkpoint serine/threonine kinase)
- CAV1 (caveolin 1)
- CAV3 (caveolin 3)
- CCND1 (cyclin D1)
- CDK1 (cyclin dependent kinase 1)
- CDX2 (caudal type homeobox 2)
- CEBPA (CCAAT enhancer binding protein alpha)
- CGA (glycoprotein hormones, alpha polypeptide)
- CREB1 (cAMP responsive element binding protein 1)
- CREBBP (CREB binding lysine acetyltransferase)
- CRHR1 (corticotropin releasing hormone receptor 1)
- CSNK2A1 (casein kinase 2 alpha 1)
- CSNK2A2 (casein kinase 2 alpha 2)
- CTBP1 (C-terminal binding protein 1)
- CTNNB1 (catenin beta 1)
- CXCR2 (C-X-C motif chemokine receptor 2)
- DRD1 (dopamine receptor D1)
- DRD2 (dopamine receptor D2)
- EGFR (epidermal growth factor receptor)
- EP300 (EP300 lysine acetyltransferase)
- FOS (Fos proto-oncogene, AP-1 transcription factor subunit)
- FUS (FUS DNA/RNA binding protein)
- GIPC1 (GIPC PDZ domain containing family member 1)
- GNAI2 (G protein subunit alpha i2)
- GNAQ (G protein subunit alpha q)
- GNAS (GNAS complex locus)
- GTF2B (general transcription factor IIB)
- HDAC2 (histone deacetylase 2)
- HMGA2 (high mobility group AT-hook 2)
- HNF1A (HNF1 homeobox A)
- HNF1B (HNF1 homeobox B)
- HNF4A (hepatocyte nuclear factor 4 alpha)
- HSP90AA1 (heat shock protein 90 alpha family class A member 1)
- IGF1R (insulin like growth factor 1 receptor)
- IQGAP1 (IQ motif containing GTPase activating protein 1)
- JAK1 (Janus kinase 1)
- JAK2 (Janus kinase 2)
- KPNA2 (karyopherin subunit alpha 2)
- LHB (luteinizing hormone subunit beta)
- LHCGR (luteinizing hormone/choriogonadotropin receptor)
- MEN1 (menin 1)
- NCOR2 (nuclear receptor corepressor 2)
- NFKB1 (nuclear factor kappa B subunit 1)
- NHERF1 (NHERF family PDZ scaffold protein 1)
- NR2F1 (nuclear receptor subfamily 2 group F member 1)
- OPRD1 (opioid receptor delta 1)
- PHA2A (Pseudohypoaldosteronism type II (gene A))
- PIK3R1 (phosphoinositide-3-kinase regulatory subunit 1)
- PLAG1 (PLAG1 zinc finger)
- POU2F1 (POU class 2 homeobox 1)
- PPARA (peroxisome proliferator activated receptor alpha)
- PPP2CA (protein phosphatase 2 catalytic subunit alpha)
- PRKACA (protein kinase cAMP-activated catalytic subunit alpha)
- PTGIR (prostaglandin I2 receptor)
- PTK2 (protein tyrosine kinase 2)
- PTPN13 (protein tyrosine phosphatase non-receptor type 13)
- PTPRK (protein tyrosine phosphatase receptor type K)
- PTPRU (protein tyrosine phosphatase receptor type U)
- RELA (RELA proto-oncogene, NF-kB subunit)
- RGS18 (regulator of G protein signaling 18)
- SCNN1A (sodium channel epithelial 1 subunit alpha)
- SCNN1B (sodium channel epithelial 1 subunit beta)
- SCNN1G (sodium channel epithelial 1 subunit gamma)
- SMAD1 (SMAD family member 1)
- STAT3 (signal transducer and activator of transcription 3)
- TFAP2A (transcription factor AP-2 alpha)
- THRA (thyroid hormone receptor alpha)
- TSHB (thyroid stimulating hormone subunit beta)
- TSHR (thyroid stimulating hormone receptor)
- VIPR1 (vasoactive intestinal peptide receptor 1)
- WNK1 (WNK lysine deficient protein kinase 1)
- WNK4 (WNK lysine deficient protein kinase 4)
